Organism: Arabidopsis thaliana
Source: Plant Cistrome DAP-seq (O'Malley et al. 2016) (part 1 of 3)
Assay: DAP-seq on native, methylated leaf genomic DNA
Peaks: 19291
Target rule: peak summit from 1,000 bp upstream to 200 bp downstream of the gene start

Genes with a peak near their start (6921):
3BETAHSD/D1, 3xHMG-box1, 4CL1, 4CL8, A/N-InvB, A/N-InvC, AAC1, AACT1, AAE11, AAE12, AAE13, AAE15, AAE16, AAE17, AAE18, AAP3, AAP7, AARE, AATP1, ABA4, ABCA7, ABCB12, ABCB13, ABCB15, ABCB24,
ABCB27, ABCB28, ABCC13, ABCC3, ABCC4, ABCC5, ABCD1, ABCG1, ABCG14, ABCG18, ABCG2, ABCG24, ABCG25, ABCG3, ABCG33, ABCG5, ABCG6, ABCG9, ABCI14, ABCI16, ABCI9, ABI1, ABI2, ABI3, ABIL2,
ABO5, ACA1, ACA10, ACA2, ACA3, ACBP1, ACBP3, ACD2, ACHT4, ACHT5, ACI1, ACL, ACL5, ACLB-1, ACO1, ACR10, ACR11, ACR8, ACS11, ACS7, ACT1, ACT12, ACT8, ACT9, ACX5,
ADCL, ADF1, ADF10, ADF5, ADF9, ADK1, ADK2, ADNT1, ADR1, ADS1, ADS2, ADT2, AFB4, AFP2, AGAL1, AGAL2, AGC2-1, AGD1, AGD13, AGD2, AGD6, AGD8, AGD9, AGF2, AGG2,
AGG3, AGL103, AGL13, AGL14, AGL15, AGL18, AGL21, AGL24, AGL33, AGL38, AGL48, AGL56, AGL6, AGL61, AGL62, AGL65, AGL66, AGL71, AGL86, AGL90, AGL95, AGO10, AGO2, AGO3, AGO5,
AGP1, AGP2, AGP20, AGP24, AGP25, AGP27, AGP31, AGP9, AGT3, AHG1, AHL1, AHL18, AHL22, AHP3, AIF1, AIG2, AIG2L, AIL7, AILP1, AIM1, AIR9, AIRP1, AIRP2, AKINBETA1, AL5,
AL7, ALB3, ALB4, ALDH10A8, ALDH2B4, ALDH3H1, ALE1, ALG10, ALIS1, ALL1, ALMT9, ALN, alpha-ADR, ALY2, AMI1, AMT1;2, AMY3, ANAC087, ANL2, ANN6, ANNAT2, ANNAT3, ANNAT4, ANNAT7, ANTR2,
ANX2, AO, AOS, AOX2, AP2, AP3, AP4.3A, APC2, APC8, APG7, APG9, APK1A, APK2A, APK2B, APK3, APL4, APO1, APO4, APRL6, APS1, APS2, APS3, AR401, ARA-2, ARA4,
ARAB-1, ARABIDILLO-2, ARAC9, ARCK1, AREB3, ARF1, ARF10, ARF13, ARF17, ARF19, ARF3, ARF4, ARF9, ARFB1A, ARGAH1, ARI10, ARI15, ARI5, ARI9, ARIA, ARK3, ARL2, ARLA1B, ARLA1C, ARLA1D,
ARO1, ARO4, ARP1, ARPC1A, ARR11, ARR15, ARR7, ARV1, AS1, ASA1, ASD2, ASF1B, ASHH1, ASIL2, ASP1, ASY3, AT-HSFA7B, AT-HSFB2B, AT-P4H-1, AT1G01080, AT1G01240, AT1G01305, AT1G01320, AT1G01390, AT1G01500,
AT1G01710, AT1G01830, AT1G01840, AT1G02020, AT1G02070, AT1G02074, AT1G02110, AT1G02290, AT1G02300, AT1G02320, AT1G02360, AT1G02370, AT1G02380, AT1G02391, AT1G02470, AT1G02610, AT1G02620, AT1G02710, AT1G02740, AT1G03040, AT1G03050, AT1G03210, AT1G03280, AT1G03320, AT1G03440,
AT1G03457, AT1G03620, AT1G03720, AT1G03730, AT1G03820, AT1G03830, AT1G03920, AT1G04000, AT1G04030, AT1G04171, AT1G04210, AT1G04290, AT1G04330, AT1G04340, AT1G04350, AT1G04430, AT1G04500, AT1G04555, AT1G04660, AT1G04684, AT1G04880, AT1G04985, AT1G04990, AT1G05120, AT1G05310,
AT1G05320, AT1G05520, AT1G05540, AT1G05550, AT1G05577, AT1G05640, AT1G05650, AT1G05670, AT1G05710, AT1G05730, AT1G05805, AT1G05910, AT1G05920, AT1G05950, AT1G06020, AT1G06050, AT1G06060, AT1G06137, AT1G06148, AT1G06170, AT1G06210, AT1G06340, AT1G06360, AT1G06440, AT1G06450,
AT1G06475, AT1G06550, AT1G06560, AT1G06710, AT1G06810, AT1G06840, AT1G06880, AT1G06890, AT1G06900, AT1G06925, AT1G07030, AT1G07040, AT1G07120, AT1G07128, AT1G07135, AT1G07200, AT1G07210, AT1G07220, AT1G07280, AT1G07300, AT1G07380, AT1G07473, AT1G07476, AT1G07480, AT1G07520,
AT1G07650, AT1G07680, AT1G07710, AT1G07760, AT1G07850, AT1G07930, AT1G08050, AT1G08160, AT1G08165, AT1G08315, AT1G08670, AT1G08760, AT1G08940, AT1G09040, AT1G09250, AT1G09320, AT1G09400, AT1G09410, AT1G09460, AT1G09510, AT1G09575, AT1G09580, AT1G09625, AT1G09645, AT1G09710,
AT1G09812, AT1G09880, AT1G09980, AT1G10020, AT1G10040, AT1G10050, AT1G10095, AT1G10120, AT1G10350, AT1G10610, AT1G10750, AT1G10790, AT1G11070, AT1G11112, AT1G11120, AT1G11160, AT1G11170, AT1G11185, AT1G11210, AT1G11220, AT1G11362, AT1G11370, AT1G11380, AT1G11550, AT1G11630,
AT1G11640, AT1G11710, AT1G11730, AT1G11820, AT1G11940, AT1G11950, AT1G11960, AT1G11970, AT1G12000, AT1G12050, AT1G12080, AT1G12170, AT1G12180, AT1G12190, AT1G12330, AT1G12380, AT1G12423, AT1G12590, AT1G12620, AT1G12760, AT1G12805, AT1G12810, AT1G13195, AT1G13200, AT1G13230,
AT1G13380, AT1G13390, AT1G13470, AT1G13480, AT1G13485, AT1G13570, AT1G13605, AT1G13607, AT1G13630, AT1G13635, AT1G13670, AT1G13920, AT1G13930, AT1G13940, AT1G14040, AT1G14180, AT1G14200, AT1G14205, AT1G14330, AT1G14340, AT1G14460, AT1G14470, AT1G14480, AT1G14518, AT1G14580,
AT1G14630, AT1G14686, AT1G14688, AT1G14755, AT1G14770, AT1G14820, AT1G14910, AT1G14990, AT1G15060, AT1G15090, AT1G15240, AT1G15330, AT1G15370, AT1G15450, AT1G15650, AT1G15670, AT1G15730, AT1G15740, AT1G15757, AT1G15760, AT1G15970, AT1G16022, AT1G16210, AT1G16220, AT1G16310,
AT1G16430, AT1G16500, AT1G16515, AT1G16520, AT1G16630, AT1G16635, AT1G16650, AT1G16670, AT1G16680, AT1G16750, AT1G16760, AT1G16870, AT1G16930, AT1G16940, AT1G17150, AT1G17230, AT1G17300, AT1G17340, AT1G17450, AT1G17500, AT1G17510, AT1G17570, AT1G17744, AT1G17930, AT1G18070,
AT1G18090, AT1G18210, AT1G18265, AT1G18270, AT1G18280, AT1G18290, AT1G18382, AT1G18415, AT1G18430, AT1G18440, AT1G18460, AT1G18470, AT1G18610, AT1G18660, AT1G18740, AT1G18745, AT1G18770, AT1G18773, AT1G18810, AT1G18871, AT1G18950, AT1G19000, AT1G19010, AT1G19040, AT1G19160,
AT1G19170, AT1G19320, AT1G19330, AT1G19340, AT1G19430, AT1G19500, AT1G19530, AT1G19600, AT1G19880, AT1G19930, AT1G20135, AT1G20210, AT1G20220, AT1G20360, AT1G20380, AT1G20500, AT1G20530, AT1G20540, AT1G20550, AT1G20670, AT1G20680, AT1G20690, AT1G20735, AT1G20750, AT1G20760,
AT1G20800, AT1G20810, AT1G20823, AT1G20870, AT1G20875, AT1G20910, AT1G20970, AT1G21000, AT1G21090, AT1G21140, AT1G21327, AT1G21350, AT1G21500, AT1G21510, AT1G21520, AT1G21528, AT1G21530, AT1G21660, AT1G21740, AT1G21800, AT1G21810, AT1G21835, AT1G21960, AT1G21975, AT1G22010,
AT1G22060, AT1G22065, AT1G22110, AT1G22160, AT1G22170, AT1G22180, AT1G22230, AT1G22420, AT1G22440, AT1G22490, AT1G22600, AT1G22700, AT1G22790, AT1G22882, AT1G22980, AT1G23000, AT1G23050, AT1G23074, AT1G23130, AT1G23149, AT1G23150, AT1G23201, AT1G23270, AT1G23440, AT1G23520,
AT1G23530, AT1G23560, AT1G23700, AT1G24000, AT1G24030, AT1G24090, AT1G24130, AT1G24210, AT1G24320, AT1G24330, AT1G24388, AT1G24420, AT1G24570, AT1G24577, AT1G24650, AT1G24735, AT1G25230, AT1G25260, AT1G25320, AT1G25472, AT1G25500, AT1G25530, AT1G25570, AT1G26190, AT1G26235,
AT1G26450, AT1G26540, AT1G26550, AT1G26558, AT1G26590, AT1G26610, AT1G26680, AT1G26761, AT1G26790, AT1G26798, AT1G26930, AT1G27050, AT1G27135, AT1G27150, AT1G27170, AT1G27190, AT1G27200, AT1G27240, AT1G27250, AT1G27290, AT1G27385, AT1G27595, AT1G27690, AT1G27900, AT1G28000,
AT1G28007, AT1G28030, AT1G28060, AT1G28080, AT1G28090, AT1G28100, AT1G28160, AT1G28190, AT1G28305, AT1G28395, AT1G28570, AT1G28630, AT1G28710, AT1G28730, AT1G28740, AT1G28750, AT1G28760, AT1G29010, AT1G29160, AT1G29290, AT1G29550, AT1G29640, AT1G29670, AT1G29810, AT1G29820,
AT1G29850, AT1G29950, AT1G29951, AT1G29952, AT1G29965, AT1G29980, AT1G30016, AT1G30050, AT1G30080, AT1G30280, AT1G30600, AT1G30660, AT1G30740, AT1G30845, AT1G30972, AT1G31240, AT1G31250, AT1G31310, AT1G31319, AT1G31430, AT1G31440, AT1G31772, AT1G31910, AT1G31940, AT1G32020,
AT1G32030, AT1G32090, AT1G32120, AT1G32172, AT1G32280, AT1G32360, AT1G32460, AT1G32470, AT1G32670, AT1G32700, AT1G32780, AT1G32860, AT1G32928, AT1G32930, AT1G32980, AT1G33100, AT1G33110, AT1G33170, AT1G33250, AT1G33440, AT1G33475, AT1G33480, AT1G33607, AT1G33680, AT1G33710,
AT1G33790, AT1G33830, AT1G33840, AT1G33900, AT1G33910, AT1G34150, AT1G34320, AT1G34419, AT1G34420, AT1G34440, AT1G34640, AT1G35150, AT1G35190, AT1G35350, AT1G35420, AT1G36050, AT1G36070, AT1G36095, AT1G36100, AT1G36230, AT1G36240, AT1G36350, AT1G36380, AT1G36622, AT1G36730,
AT1G36732, AT1G36920, AT1G36925, AT1G36942, AT1G36970, AT1G36980, AT1G42440, AT1G42700, AT1G42980, AT1G43000, AT1G43010, AT1G43145, AT1G43171, AT1G43624, AT1G43666, AT1G43680, AT1G43810, AT1G43910, AT1G44020, AT1G44120, AT1G44160, AT1G44542, AT1G44674, AT1G45010, AT1G45170,
AT1G45180, AT1G45332, AT1G45403, AT1G46840, AT1G47271, AT1G47317, AT1G47370, AT1G47497, AT1G47670, AT1G47680, AT1G47740, AT1G47765, AT1G47810, AT1G47900, AT1G47970, AT1G48040, AT1G48070, AT1G48080, AT1G48090, AT1G48190, AT1G48195, AT1G48200, AT1G48210, AT1G48220, AT1G48510,
AT1G48530, AT1G48540, AT1G48590, AT1G48610, AT1G48730, AT1G48745, AT1G48750, AT1G48780, AT1G48830, AT1G48840, AT1G48900, AT1G49030, AT1G49050, AT1G49170, AT1G49200, AT1G49230, AT1G49310, AT1G49360, AT1G49470, AT1G49475, AT1G49560, AT1G49790, AT1G49990, AT1G50020, AT1G50040,
AT1G50060, AT1G50100, AT1G50110, AT1G50325, AT1G50470, AT1G50570, AT1G50603, AT1G50650, AT1G50660, AT1G50691, AT1G50730, AT1G50820, AT1G50830, AT1G50930, AT1G50950, AT1G50980, AT1G51130, AT1G51200, AT1G51290, AT1G51300, AT1G51340, AT1G51350, AT1G51355, AT1G51380, AT1G51520,
AT1G51530, AT1G51538, AT1G51570, AT1G51580, AT1G51610, AT1G51805, AT1G51970, AT1G52140, AT1G52300, AT1G52320, AT1G52342, AT1G52350, AT1G52360, AT1G52565, AT1G52695, AT1G52700, AT1G52750, AT1G52820, AT1G53010, AT1G53023, AT1G53030, AT1G53035, AT1G53039, AT1G53050, AT1G53060,
AT1G53070, AT1G53163, AT1G53345, AT1G53400, AT1G53430, AT1G53450, AT1G53460, AT1G53610, AT1G53625, AT1G53633, AT1G53660, AT1G53780, AT1G53785, AT1G53980, AT1G54020, AT1G54240, AT1G54310, AT1G54440, AT1G54460, AT1G54670, AT1G54775, AT1G54790, AT1G54820, AT1G55160, AT1G55170,
AT1G55200, AT1G55210, AT1G55265, AT1G55270, AT1G55360, AT1G55380, AT1G55450, AT1G55460, AT1G55475, AT1G55525, AT1G55550, AT1G55590, AT1G55615, AT1G55680, AT1G55800, AT1G55840, AT1G55950, AT1G55960, AT1G56210, AT1G56230, AT1G56290, AT1G56385, AT1G56400, AT1G56415, AT1G56418,
AT1G56553, AT1G56660, AT1G57540, AT1G57610, AT1G57660, AT1G57700, AT1G57720, AT1G57775, AT1G57790, AT1G57850, AT1G58007, AT1G58060, AT1G58070, AT1G58110, AT1G58242, AT1G58400, AT1G58410, AT1G58590, AT1G58602, AT1G59453, AT1G59550, AT1G59630, AT1G59690, AT1G59710, AT1G60060,
AT1G60070, AT1G60160, AT1G60230, AT1G60610, AT1G60640, AT1G60820, AT1G60900, AT1G61065, AT1G61080, AT1G61090, AT1G61095, AT1G61105, AT1G61170, AT1G61180, AT1G61230, AT1G61240, AT1G61310, AT1G61320, AT1G61350, AT1G61370, AT1G61600, AT1G61730, AT1G61750, AT1G61760, AT1G61840,
AT1G61890, AT1G61910, AT1G61920, AT1G62030, AT1G62045, AT1G62050, AT1G62060, AT1G62070, AT1G62170, AT1G62210, AT1G62250, AT1G62270, AT1G62305, AT1G62310, AT1G62320, AT1G62350, AT1G62660, AT1G62870, AT1G62880, AT1G63080, AT1G63295, AT1G63300, AT1G63410, AT1G63430, AT1G63470,
AT1G63480, AT1G63510, AT1G63520, AT1G63580, AT1G63660, AT1G63720, AT1G63730, AT1G63740, AT1G63820, AT1G63830, AT1G63855, AT1G63960, AT1G64050, AT1G64140, AT1G64142, AT1G64180, AT1G64235, AT1G64290, AT1G64330, AT1G64355, AT1G64540, AT1G64610, AT1G64620, AT1G64625, AT1G64700,
AT1G64760, AT1G64830, AT1G64840, AT1G64920, AT1G65010, AT1G65032, AT1G65050, AT1G65160, AT1G65220, AT1G65240, AT1G65250, AT1G65342, AT1G65481, AT1G65483, AT1G65510, AT1G65570, AT1G65690, AT1G65710, AT1G65780, AT1G65810, AT1G65845, AT1G65850, AT1G65900, AT1G65907, AT1G66020,
AT1G66070, AT1G66173, AT1G66235, AT1G66245, AT1G66420, AT1G66450, AT1G66460, AT1G66500, AT1G66720, AT1G66760, AT1G66860, AT1G66900, AT1G67000, AT1G67050, AT1G67120, AT1G67150, AT1G67190, AT1G67270, AT1G67310, AT1G67325, AT1G67330, AT1G67340, AT1G67360, AT1G67530, AT1G67623,
AT1G67640, AT1G67650, AT1G67660, AT1G67720, AT1G67800, AT1G67880, AT1G68070, AT1G68160, AT1G68330, AT1G68400, AT1G68430, AT1G68470, AT1G68500, AT1G68568, AT1G68585, AT1G68710, AT1G68810, AT1G68820, AT1G68920, AT1G68935, AT1G68940, AT1G68945, AT1G68970, AT1G68980, AT1G69170,
AT1G69250, AT1G69252, AT1G69290, AT1G69350, AT1G69360, AT1G69420, AT1G69572, AT1G69580, AT1G69587, AT1G69790, AT1G69818, AT1G69825, AT1G69860, AT1G69890, AT1G69900, AT1G69910, AT1G69990, AT1G70030, AT1G70040, AT1G70110, AT1G70120, AT1G70130, AT1G70150, AT1G70200, AT1G70250,
AT1G70270, AT1G70380, AT1G70390, AT1G70400, AT1G70470, AT1G70480, AT1G70740, AT1G70780, AT1G70782, AT1G70810, AT1G70970, AT1G70985, AT1G70990, AT1G71110, AT1G71360, AT1G71420, AT1G71430, AT1G71690, AT1G71695, AT1G71700, AT1G71828, AT1G71866, AT1G71870, AT1G71900, AT1G72010,
AT1G72110, AT1G72120, AT1G72140, AT1G72141, AT1G72210, AT1G72240, AT1G72416, AT1G72490, AT1G72570, AT1G72580, AT1G72590, AT1G72600, AT1G72720, AT1G72800, AT1G72840, AT1G72860, AT1G72890, AT1G72960, AT1G73066, AT1G73110, AT1G73120, AT1G73130, AT1G73350, AT1G73380, AT1G73390,
AT1G73440, AT1G73660, AT1G73760, AT1G73770, AT1G73850, AT1G73875, AT1G73900, AT1G74010, AT1G74360, AT1G74410, AT1G74490, AT1G74510, AT1G74545, AT1G74580, AT1G74630, AT1G74680, AT1G74790, AT1G74860, AT1G75050, AT1G75060, AT1G75070, AT1G75230, AT1G75260, AT1G75295, AT1G75388,
AT1G75400, AT1G75717, AT1G75760, AT1G75800, AT1G75810, AT1G75890, AT1G75980, AT1G76065, AT1G76070, AT1G76110, AT1G76140, AT1G76190, AT1G76230, AT1G76250, AT1G76270, AT1G76280, AT1G76360, AT1G76380, AT1G76405, AT1G76440, AT1G76450, AT1G76580, AT1G76590, AT1G76610, AT1G76620,
AT1G76660, AT1G76700, AT1G76800, AT1G76870, AT1G76880, AT1G76892, AT1G76910, AT1G76954, AT1G76994, AT1G77020, AT1G77060, AT1G77145, AT1G77290, AT1G77400, AT1G77405, AT1G77460, AT1G77480, AT1G77500, AT1G77525, AT1G77560, AT1G77580, AT1G77655, AT1G77660, AT1G77670, AT1G77680,
AT1G77700, AT1G77750, AT1G77810, AT1G77830, AT1G77840, AT1G77885, AT1G77890, AT1G77930, AT1G77940, AT1G78010, AT1G78110, AT1G78180, AT1G78250, AT1G78265, AT1G78480, AT1G78500, AT1G78520, AT1G78810, AT1G78820, AT1G78850, AT1G78865, AT1G78880, AT1G78882, AT1G78890, AT1G78940,
AT1G79030, AT1G79420, AT1G79470, AT1G79480, AT1G79520, AT1G79640, AT1G79970, AT1G80000, AT1G80120, AT1G80133, AT1G80220, AT1G80245, AT1G80360, AT1G80450, AT1G80510, AT1G80520, AT1G80540, AT1G80630, AT1G80640, AT1G80690, AT1G80700, AT1G80810, AT1G80831, AT1G80870, AT1G80930,
AT1G80940, AT2G01023, AT2G01210, AT2G01275, AT2G01370, AT2G01410, AT2G01422, AT2G01460, AT2G01580, AT2G01680, AT2G01690, AT2G01710, AT2G01780, AT2G01818, AT2G01820, AT2G01913, AT2G01970, AT2G01990, AT2G02060, AT2G02400, AT2G02650, AT2G02700, AT2G02720, AT2G02870, AT2G02880,
AT2G03000, AT2G03180, AT2G03250, AT2G03420, AT2G03470, AT2G03500, AT2G03560, AT2G03610, AT2G03630, AT2G03740, AT2G03770, AT2G03780, AT2G03810, AT2G03821, AT2G03822, AT2G03931, AT2G03932, AT2G03933, AT2G03936, AT2G03937, AT2G03938, AT2G03955, AT2G04037, AT2G04045, AT2G04050,
AT2G04070, AT2G04230, AT2G04235, AT2G04305, AT2G04500, AT2G04515, AT2G04675, AT2G04750, AT2G04865, AT2G05050, AT2G05250, AT2G05260, AT2G05270, AT2G05294, AT2G05330, AT2G05360, AT2G05420, AT2G05500, AT2G05510, AT2G05540, AT2G05580, AT2G05645, AT2G05720, AT2G05760, AT2G05786,
AT2G05790, AT2G05910, AT2G05914, AT2G05920, AT2G06020, AT2G06562, AT2G07042, AT2G07190, AT2G07687, AT2G10537, AT2G10550, AT2G10965, AT2G10975, AT2G12405, AT2G12557, AT2G13295, AT2G13450, AT2G13463, AT2G13720, AT2G13840, AT2G13900, AT2G14045, AT2G14060, AT2G14070, AT2G14160,
AT2G14206, AT2G14270, AT2G14290, AT2G14690, AT2G14692, AT2G14810, AT2G14830, AT2G14880, AT2G14900, AT2G15170, AT2G15270, AT2G15320, AT2G15325, AT2G15440, AT2G15590, AT2G15730, AT2G15830, AT2G16005, AT2G16019, AT2G16020, AT2G16050, AT2G16200, AT2G16220, AT2G16230, AT2G16240,
AT2G16245, AT2G16250, AT2G16300, AT2G16575, AT2G16592, AT2G16750, AT2G16880, AT2G16881, AT2G16980, AT2G17036, AT2G17050, AT2G17080, AT2G17110, AT2G17140, AT2G17305, AT2G17320, AT2G17540, AT2G17650, AT2G17723, AT2G17760, AT2G17845, AT2G17860, AT2G17880, AT2G17990, AT2G18070,
AT2G18140, AT2G18150, AT2G18162, AT2G18180, AT2G18193, AT2G18240, AT2G18360, AT2G18370, AT2G18400, AT2G18410, AT2G18530, AT2G18570, AT2G18590, AT2G18600, AT2G18630, AT2G18670, AT2G18750, AT2G18770, AT2G18780, AT2G18876, AT2G18910, AT2G18938, AT2G19010, AT2G19090, AT2G19210,
AT2G19350, AT2G19360, AT2G19420, AT2G19440, AT2G19540, AT2G19572, AT2G19582, AT2G19650, AT2G19700, AT2G19710, AT2G19796, AT2G19802, AT2G19850, AT2G19970, AT2G20060, AT2G20100, AT2G20142, AT2G20170, AT2G20320, AT2G20463, AT2G20595, AT2G20597, AT2G20613, AT2G20620, AT2G20625,
AT2G20650, AT2G20721, AT2G20722, AT2G20723, AT2G20835, AT2G20940, AT2G20950, AT2G21100, AT2G21130, AT2G21188, AT2G21190, AT2G21210, AT2G21300, AT2G21640, AT2G21670, AT2G21680, AT2G21920, AT2G22050, AT2G22160, AT2G22270, AT2G22280, AT2G22345, AT2G22420, AT2G22482, AT2G22520,
AT2G22600, AT2G22660, AT2G22730, AT2G22760, AT2G22790, AT2G22795, AT2G22930, AT2G22941, AT2G23070, AT2G23142, AT2G23160, AT2G23321, AT2G23360, AT2G23440, AT2G23520, AT2G23530, AT2G23672, AT2G23680, AT2G23700, AT2G23780, AT2G23790, AT2G23950, AT2G24020, AT2G24030, AT2G24040,
AT2G24060, AT2G24140, AT2G24230, AT2G24250, AT2G24280, AT2G24285, AT2G24290, AT2G24330, AT2G24360, AT2G24410, AT2G24420, AT2G24440, AT2G24615, AT2G24617, AT2G24696, AT2G24700, AT2G24755, AT2G24800, AT2G24810, AT2G24880, AT2G24945, AT2G24990, AT2G25070, AT2G25220, AT2G25250,
AT2G25312, AT2G25320, AT2G25460, AT2G25480, AT2G25590, AT2G25650, AT2G25670, AT2G25690, AT2G25790, AT2G25830, AT2G25910, AT2G25950, AT2G25970, AT2G26030, AT2G26050, AT2G26160, AT2G26190, AT2G26230, AT2G26267, AT2G26270, AT2G26340, AT2G26380, AT2G26390, AT2G26440, AT2G26511,
AT2G26692, AT2G26695, AT2G26730, AT2G26860, AT2G26882, AT2G27090, AT2G27130, AT2G27140, AT2G27228, AT2G27280, AT2G27310, AT2G27330, AT2G27340, AT2G27385, AT2G27402, AT2G27420, AT2G27500, AT2G27505, AT2G27560, AT2G27570, AT2G27650, AT2G27680, AT2G27700, AT2G27710, AT2G27730,
AT2G27740, AT2G28010, AT2G28085, AT2G28120, AT2G28140, AT2G28150, AT2G28310, AT2G28315, AT2G28320, AT2G28330, AT2G28400, AT2G28401, AT2G28410, AT2G28430, AT2G28440, AT2G28480, AT2G28510, AT2G28580, AT2G28590, AT2G28660, AT2G28710, AT2G28770, AT2G28810, AT2G28870, AT2G29065,
AT2G29300, AT2G29320, AT2G29810, AT2G29860, AT2G29910, AT2G29920, AT2G29995, AT2G30020, AT2G30050, AT2G30090, AT2G30115, AT2G30160, AT2G30220, AT2G30350, AT2G30362, AT2G30450, AT2G30460, AT2G30540, AT2G30620, AT2G30650, AT2G30670, AT2G30690, AT2G30695, AT2G30700, AT2G30710,
AT2G30740, AT2G30890, AT2G30933, AT2G30940, AT2G30960, AT2G31018, AT2G31110, AT2G31140, AT2G31210, AT2G31218, AT2G31271, AT2G31335, AT2G31345, AT2G31390, AT2G31480, AT2G31490, AT2G31540, AT2G31800, AT2G31810, AT2G31820, AT2G31940, AT2G31981, AT2G32000, AT2G32090, AT2G32110,
AT2G32150, AT2G32190, AT2G32210, AT2G32240, AT2G32275, AT2G32280, AT2G32295, AT2G32310, AT2G32315, AT2G32487, AT2G32520, AT2G32710, AT2G32730, AT2G32785, AT2G32788, AT2G32820, AT2G32850, AT2G32880, AT2G32885, AT2G33170, AT2G33200, AT2G33320, AT2G33400, AT2G33435, AT2G33490,
AT2G33509, AT2G33520, AT2G33620, AT2G33830, AT2G34000, AT2G34080, AT2G34110, AT2G34123, AT2G34140, AT2G34150, AT2G34186, AT2G34190, AT2G34200, AT2G34290, AT2G34340, AT2G34350, AT2G34400, AT2G34510, AT2G34540, AT2G34585, AT2G34590, AT2G34620, AT2G34655, AT2G34670, AT2G34730,
AT2G34810, AT2G34890, AT2G34950, AT2G35155, AT2G35170, AT2G35250, AT2G35260, AT2G35280, AT2G35360, AT2G35540, AT2G35580, AT2G35585, AT2G35680, AT2G35733, AT2G35736, AT2G35810, AT2G35820, AT2G35880, AT2G35970, AT2G36290, AT2G36295, AT2G36355, AT2G36410, AT2G36500, AT2G36520,
AT2G36550, AT2G36570, AT2G36600, AT2G36632, AT2G36650, AT2G36700, AT2G36710, AT2G36881, AT2G36916, AT2G36920, AT2G36950, AT2G37035, AT2G37100, AT2G37130, AT2G37200, AT2G37220, AT2G37362, AT2G37370, AT2G37420, AT2G37435, AT2G37520, AT2G37530, AT2G37540, AT2G37600, AT2G37870,
AT2G37880, AT2G37900, AT2G37910, AT2G38090, AT2G38150, AT2G38250, AT2G38300, AT2G38304, AT2G38370, AT2G38410, AT2G38420, AT2G38430, AT2G38480, AT2G38510, AT2G38610, AT2G38680, AT2G38710, AT2G38800, AT2G38830, AT2G38920, AT2G38970, AT2G38995, AT2G39300, AT2G39320, AT2G39445,
AT2G39540, AT2G39710, AT2G39790, AT2G39795, AT2G39851, AT2G39860, AT2G39870, AT2G39950, AT2G39980, AT2G40081, AT2G40110, AT2G40116, AT2G40120, AT2G40230, AT2G40233, AT2G40240, AT2G40290, AT2G40360, AT2G40390, AT2G40400, AT2G40430, AT2G40480, AT2G40500, AT2G40520, AT2G40530,
AT2G40620, AT2G40630, AT2G40720, AT2G40780, AT2G40815, AT2G40820, AT2G40910, AT2G41020, AT2G41060, AT2G41170, AT2G41231, AT2G41233, AT2G41250, AT2G41330, AT2G41445, AT2G41451, AT2G41550, AT2G41620, AT2G41800, AT2G41835, AT2G41905, AT2G41910, AT2G41930, AT2G41960, AT2G41980,
AT2G42005, AT2G42030, AT2G42040, AT2G42080, AT2G42100, AT2G42140, AT2G42320, AT2G42360, AT2G42670, AT2G42910, AT2G42970, AT2G42975, AT2G43018, AT2G43090, AT2G43120, AT2G43160, AT2G43320, AT2G43340, AT2G43420, AT2G43440, AT2G43445, AT2G43530, AT2G43535, AT2G43740, AT2G43795,
AT2G43850, AT2G43945, AT2G43990, AT2G44000, AT2G44130, AT2G44210, AT2G44280, AT2G44290, AT2G44300, AT2G44304, AT2G44310, AT2G44360, AT2G44430, AT2G44581, AT2G44600, AT2G44660, AT2G44670, AT2G44760, AT2G44800, AT2G44940, AT2G45161, AT2G45300, AT2G45340, AT2G45360, AT2G45434,
AT2G45460, AT2G45540, AT2G45590, AT2G45820, AT2G46100, AT2G46200, AT2G46360, AT2G46380, AT2G46550, AT2G46630, AT2G46787, AT2G46890, AT2G46900, AT2G47020, AT2G47120, AT2G47150, AT2G47250, AT2G47390, AT2G47500, AT2G47790, AT2G47870, AT2G47960, AT2G48020, AT2G48030, AT2G48060,
AT2G48080, AT2G48090, AT2G48100, AT3G01060, AT3G01270, AT3G01310, AT3G01325, AT3G01350, AT3G01380, AT3G01450, AT3G01660, AT3G01690, AT3G01710, AT3G01750, AT3G01810, AT3G01960, AT3G02070, AT3G02120, AT3G02220, AT3G02290, AT3G02370, AT3G02400, AT3G02490, AT3G02500, AT3G02560,
AT3G02590, AT3G02620, AT3G02690, AT3G02700, AT3G02710, AT3G02740, AT3G02760, AT3G02770, AT3G02880, AT3G02910, AT3G03010, AT3G03020, AT3G03100, AT3G03240, AT3G03270, AT3G03272, AT3G03280, AT3G03350, AT3G03440, AT3G03460, AT3G03510, AT3G03550, AT3G03700, AT3G03726, AT3G03770,
AT3G03790, AT3G03828, AT3G03880, AT3G03930, AT3G03940, AT3G04000, AT3G04040, AT3G04050, AT3G04300, AT3G04590, AT3G04600, AT3G04732, AT3G04855, AT3G04860, AT3G04960, AT3G05050, AT3G05220, AT3G05320, AT3G05327, AT3G05470, AT3G05540, AT3G05545, AT3G05570, AT3G05600, AT3G05602,
AT3G05725, AT3G05741, AT3G05746, AT3G05858, AT3G05910, AT3G05936, AT3G05937, AT3G05940, AT3G05975, AT3G06019, AT3G06090, AT3G06142, AT3G06145, AT3G06150, AT3G06160, AT3G06200, AT3G06330, AT3G06340, AT3G06390, AT3G06410, AT3G06435, AT3G06455, AT3G06590, AT3G06640, AT3G06770,
AT3G06778, AT3G06890, AT3G07090, AT3G07115, AT3G07120, AT3G07210, AT3G07290, AT3G07320, AT3G07500, AT3G07510, AT3G07540, AT3G07568, AT3G07620, AT3G07690, AT3G07710, AT3G07720, AT3G07760, AT3G07810, AT3G07870, AT3G07890, AT3G07930, AT3G08030, AT3G08570, AT3G08600, AT3G08610

Regulon: dof24 binding targets
Family: C2C2dof
GEO sample: GSM1925199
